PD181383
Homo sapiens, Probes & Drugs

Targets (16):
- GABRA1 (gamma-aminobutyric acid type A receptor subunit alpha1): biochemical pActivity 7.04
- GABRA2 (gamma-aminobutyric acid type A receptor subunit alpha2): biochemical pActivity 7.04
- GABRA3 (gamma-aminobutyric acid type A receptor subunit alpha3): biochemical pActivity 7.04
- GABRA4 (gamma-aminobutyric acid type A receptor subunit alpha4): biochemical pActivity 7.04
- GABRA5 (gamma-aminobutyric acid type A receptor subunit alpha5): biochemical pActivity 7.04
- GABRA6 (gamma-aminobutyric acid type A receptor subunit alpha6): biochemical pActivity 7.04
- GABRB1 (gamma-aminobutyric acid type A receptor subunit beta1): biochemical pActivity 7.04
- GABRB2 (gamma-aminobutyric acid type A receptor subunit beta2): biochemical pActivity 7.04
- GABRB3 (gamma-aminobutyric acid type A receptor subunit beta3): biochemical pActivity 7.04
- GABRD (gamma-aminobutyric acid type A receptor subunit delta): biochemical pActivity 7.04
- GABRE (gamma-aminobutyric acid type A receptor subunit epsilon): biochemical pActivity 7.04
- GABRG1 (gamma-aminobutyric acid type A receptor subunit gamma1): biochemical pActivity 7.04
- GABRG2 (gamma-aminobutyric acid type A receptor subunit gamma2): biochemical pActivity 7.04
- GABRG3 (gamma-aminobutyric acid type A receptor subunit gamma3): biochemical pActivity 7.04
- GABRP (gamma-aminobutyric acid type A receptor subunit pi): biochemical pActivity 7.04
- GABRQ (gamma-aminobutyric acid type A receptor subunit theta): biochemical pActivity 7.04
